Organism: Homo sapiens
Source: Enrichr library PheWeb 2019
Set type: genes mapped to variants associated with a trait
Resource: http://pheweb.sph.umich.edu/

Genes (23):
ADCY1, ARHGAP10, BMS1, COMMD1, DCC, FSTL1, GRIN2B, IGSF9, KAZN, MAOA, MPP4, MUC8, NALF1, NCKAP5, NDUFB4, POLR2J2-UPK3BL1, SEMA6A, SORBS2, SPCS3, SPOCK3, UBE3A, WWOX, ZBTB16

Set: Sprains and strains
